PCSK9-LDLR complex
Mus musculus, Gene Ontology annotations

A protein complex consisting of the serine protease PCSK9 (proprotein convertase subtilisin/kexin-9) and a low-density lipoprotein receptor (LDLR). Interaction typically occurs through the epidermal growth factor-like repeat A (EGF-A) domain of the LDLR, and complex formation promotes degradation of the LDLR through the endosome/lysosome pathway.

Identifier: GO:1990666
Synonyms: PCSK9.LDLR complex; PCSK9/LDL-R complex; PCSK9:low-density lipoprotein receptor complex
Parent terms: is a protein-containing complex
Aspect: cellular component
Evidence codes: IEA electronic annotation; ISO sequence orthology; ISS sequence or structural similarity

Genes annotated directly (2):
- Ldlr (low density lipoprotein receptor): part of, ISS; IEA; ISO
- Pcsk9 (proprotein convertase subtilisin/kexin type 9): part of, ISS; IEA; ISO
